Organism: Arabidopsis thaliana
Source: Gene Ontology annotations
Aspect: biological process
Evidence codes: IEA electronic annotation; IMP mutant phenotype

Genes annotated directly (9):
- AT1G44120: involved in, IEA
- AT1G77460: involved in, IEA
- CSI1 (binding protein): involved in, IEA
- eEF-1Bb1 (translation elongation factor EF1B/ribosomal protein S6 family protein): acts upstream of or within, IMP PMID:22272350
- IQD5 (IQ-domain 5): involved in, IMP PMID:30407556
- IRX6 (COBRA-like extracellular glycosyl-phosphatidyl inositol-anchored protein family): involved in, IMP PMID:39230913
- nMAT1 (Intron maturase, type II family protein): involved in, IMP PMID:16621844
- TIP1 (Ankyrin repeat family protein with DHHC zinc finger domain-containing protein): involved in, IMP PMID:35644016
- UKL2 (uridine kinase-like 2): acts upstream of or within, IMP PMID:21828290

Further genes annotated to more specific terms (11):
AT1G16860 AT1G78880 AT2G01070 AT2G41770 AT3G57420 AT5G06610 Cand7 FKF1 KOB1 RAC10 SFR6

GO term: regulation of cellulose biosynthetic process
Any process that modulates the frequency, rate or extent of cellulose biosynthetic process.
Identifier: GO:2001006
Synonyms: regulation of cellulose anabolism; regulation of cellulose biosynthesis; regulation of cellulose formation; regulation of cellulose synthesis
Parent terms: is a regulation of beta-glucan biosynthetic process
Regulates: regulates cellulose biosynthetic process
Child terms with annotated genes: negative regulation of cellulose biosynthetic process (3); positive regulation of cellulose biosynthetic process (3); regulation of plant-type cell wall cellulose biosynthetic process (6)
